AUTOSOMAL GENETIC DISEASE
Homo sapiens, Enrichr library Jensen DISEASES Curated 2025

Set type: genes associated with a disease
Resource: http://diseases.jensenlab.org/

Genes (898):
PMS1, CRPPA, PIK3R1, BLK, LHX1, SELENON, SRCAP, LMNB1, NSD1, SEPTIN9, ABHD11, CLN5, PAX2, GP1BA, MSH2, LACRT, ERCC1, GNAS, LTF, ANKS6, ZNF341, CTNS, STAC3, TMEM127, SERPINC1,
SLC12A3, EVC, TCOF1, CACNA1A, PEX16, XPC, RAF1, NBEAL2, DPP9, PNKP, HSD17B3, RNF216, HPS4, THAP1, GGCX, CPS1, PEX26, HRAS, PIGV, SLC29A3, KCTD1, FAT2, CIB2, CLN6, AP3D1,
RRM2B, AFG3L2, SNAI2, PACS1, SFTPC, NAGA, GFAP, TPM2, PIK3CD, HBZ, DTNBP1, PGAP2, HOXA13, LYZ, INVS, PPT1, F12, PRKRA, HPS5, MAPKBP1, GFM1, ATXN3, SLC46A1, SMOC1, LRP5,
SCARB2, TINF2, CLCF1, PMS2, BTD, COG4, ABCG8, TGM1, PEX1, ANGPTL3, LECT2, DSPP, ARID1A, PARN, HADHA, SOX4, BLOC1S6, FGFR3, BSCL2, HPS1, KAT6B, GNPTAB, CYLD, EARS2, CEP152,
KCNJ11, SLITRK6, POMGNT2, NOTCH2, DDB2, ITM2B, AP3B1, EIF2B5, XPNPEP3, LAMA2, BBS9, BLM, KNL1, NIPAL4, SETX, TGM5, CASR, SERPINI1, COMP, MLH3, TIMP3, PNKD, AANAT, COLEC10, CRELD1,
ATRX, GNE, ATXN7, FLNB, FBXL4, MYO5B, HNF1B, ACTA2, PPP2R5D, TYR, KRT83, RET, PLCG2, APOA4, IFT172, HEXA, ABCA12, ACTB, KCNC3, ACOX1, IL21, DNAJC30, CYP11B2, PITX2, BMPR1A,
NHLRC1, HTRA1, MTTP, RBM8A, NPHP4, SALL1, APC, ERCC4, PAFAH1B1, CTNND1, DHODH, ITGB4, ABCA1, TTBK2, GCK, CCDC28B, CSTB, CEL, MCPH1, CD19, FA2H, SERPINA1, GAA, CLIP2, F9,
SP110, SETBP1, GP6, TMEM67, BEST1, TNFRSF1A, ERCC2, RNASEH2A, SUMF1, ZEB2, CAV1, SMARCA2, FRK, DICER1, SERPING1, CITED2, CLU, SAA1, TNFRSF10A, IFT140, C2, PEX7, ACAT1, FOXN1, TFAP2A,
NXN, KRT6A, TNFRSF11B, VPS37D, TCF4, STIM1, NSUN5, PEX14, POLR3A, MITF, SPART, APTX, TGFB2, TECPR2, KRT5, CA12, ELOVL4, SPG7, RNASEH2B, AGPAT2, DSG4, B4GAT1, IFIH1, TBX1, REEP1,
KRT17, ITPR1, ZFYVE26, MLH1, PEX3, ACTA1, ZAP70, DVL1, PAX3, GJB1, LZTFL1, APCS, SOX2, FOXC2, VHL, ABCA3, CFI, ENG, GP1BB, KCNK9, TUBA1A, PYGL, BEST2, POMK, AHDC1,
DPYS, AZGP1, RAC3, PNPLA1, ADAMTS10, PMP22, PROC, GARS1, SPINK5, PIGO, VKORC1, WNT4, TGFBR1, BBS2, SOST, FTCD, CCDC8, MED12, SPTLC1, KANSL1, RNASET2, SH3BP2, LYST, IVD, FZD6,
MMP21, SCN9A, CLPB, FLNA, ITGA6, C3, HNF4A, HEXB, SCN4A, ARID2, FBN2, SLC25A20, BBS10, MUTYH, LAT2, NEUROD1, CX3CR1, MKS1, HMCN1, TYMP, SOX11, ERCC6, BBS1, DGUOK, TMEM240,
NF1, DNAH11, DAGLA, TWIST1, HPS6, LARS2, APOC3, CR2, MME, PEX12, STING1, GRM6, WDR35, HS3ST6, GNA11, FGF10, MYCN, PCNT, WASHC5, GDF2, PCYT1A, SCN8A, APOB, CETP, TRIM32,
NFKB2, CCDC88C, NOG, F7, WDR19, FBLN5, GRIP1, POLG, SLC6A3, BEAN1, OTULIN, ATP11A, TWNK, IFT122, GLB1, GP9, BCL7B, HBA2, TRPM1, MKKS, WDR62, LSM11, IGHMBP2, NOTCH3, NPHP1,
FRMD7, IRF6, SDHD, CDH1, HBA1, SMAD3, BBIP1, AGPS, COL2A1, B3GALNT2, MYO7A, AKAP13, FZD2, EEF1A1, MSH6, STX3, PMM2, ASXL1, SMARCAL1, DCXR, LIPA, SMARCB1, APOE, ABAT, FILIP1L,
BBS4, TTC8, CD81, CACNA1C, TYRP1, CDK5RAP2, PEX10, TRPS1, NLRP3, EXT1, MAST1, ACVR1, SLC19A2, AGRN, CABP4, PLD3, AARS1, CTNNA1, WNT5A, ALPL, ZIC3, GATA4, TRNT1, SESN1, PCSK9,
SHROOM3, PRRT2, FKRP, ZFHX3, CYP7B1, STAT3, RNASEH2C, SMARCA4, TGFB3, DCT, ZNF423, RSPO4, LPL, COL8A1, KRT14, SOX9, ABCC8, APOA1, CDH23, KL, MYH3, IKZF1, ATXN10, LIPC, KCNJ2,
KCNA1, BAZ1B, BICD2, GRN, MS4A1, GJC2, NPHP3, CEP164, GPR179, DPF2, RAB18, DCAF17, DCD, MC1R, SDC1, COL4A1, PTEN, ACVR2B, TRPC3, KCNJ5, BCS1L, PGM3, SPG11, PHOX2B, CFH,
ANK2, NODAL, SDCCAG8, KCNJ6, HIVEP2, RXYLT1, FREM2, FAM13A, METTL27, NOD2, EIF4H, PEX2, THAP11, PYGM, HADHB, GNPTG, MAP2, PLEC, GRM1, CFC1, RAX2, POR, ESCO2, KCNB1, PDX1,
MCCC2, FTL, KIF1B, CP, MYOF, ASAH1, RAB3GAP1, PEX6, TSHZ1, COMT, WDPCP, TREM2, PEPD, APOA2, PIK3R5, STX1A, LGALS7, TGM6, MLXIPL, ADGRV1, GLI3, CFHR2, PROKR2, EP300, BRAF,
ARL6, SLC2A1, UVSSA, RUNX2, ELMOD2, FH, SCYL1, FKTN, DNAJC5, TSC2, SERAC1, RAB3GAP2, FBN1, IFT43, NFKB1, EZH2, EXT2, TBC1D20, LIPN, FGB, TBL2, OPA3, VPS13A, F10, PRX,
KCND3, CLDN4, POGZ, DAB1, MAPT, PPP2R2B, LEMD3, EPG5, EDNRB, AADAC, CLRN1, CLN3, RGS9BP, GPC1, CFTR, ALOXE3, NCF1, TLR4, BLOC1S3, PLA2G6, ALDH7A1, CFB, PRKAR1A, RYR1, ACVRL1,
PTPN11, CRK, ARID1B, SYNE1, SLC41A1, CAV3, GNPAT, SYNGAP1, FOXL2, LIPH, TDP2, INS, PFKM, SACS, EVC2, CDKN2A, SFTPA1, EIF2B3, SFTPA2, USH2A, ASPA, CHRNA2, LARGE1, KRT1, GPC4,
DYNC1H1, TBXAS1, MLPH, IFT27, INSR, CEP83, POLR3B, PRICKLE1, SMARCC2, XDH, PEX19, CFHR5, CLPP, ATP1A3, LPAR6, KRT81, ABCC6, CEP290, ATL1, ABCG5, OCA2, IFT54, LMX1B, SCN1A, KCNT1,
ACSF3, MYH7, CFHR4, POLH, CACNA1S, CLDN3, WT1, LGI1, SLC52A3, LBR, SI, AAAS, ICOS, SOX10, TSC1, FZD9, ALDH3A2, ACTG1, APRT, SIL1, GCDH, MEFV, PAX4, PNPT1, LRIT3,
LRMDA, AGL, AURKC, DNAH5, YWHAE, SLC12A6, CDSN, DNMT1, RELN, CAVIN1, HBB, POLR1D, GJA1, SDHA, PCDH15, LMNA, ERCC5, CYP2C9, PEX5, GJB2, DKC1, SDHB, PSAP, ELOVL5, FGFR2,
TPP1, GTF2IRD1, SLC52A2, FXN, FMO3, TEK, CASP14, ANGPT1, TK2, ANTXR2, CTSD, KIT, EIF2B4, GCH1, ATN1, HSPG2, ALMS1, POMT2, APOC2, CFAP53, F13B, SMAD4, GHR, NGF, C19orf12,
SUOX, PUM1, HNF1A, DDX11, OTX2, CYP4F22, ELN, EIF2B1, CREBBP, NFIX, APP, POMGNT1, NAGS, VPS13B, LEP, RAD21, C9, KIF7, PSMB8, GATM, UMOD, ADAR, NPRL2, RGS9, WRN,
ALB, EMG1, EEF2, CHRNB2, NBN, BLOC1S5, PNPLA6, MOCOS, LHCGR, B2M, GTF2I, WHRN, POMT1, TP63, EPCAM, EPM2A, DCTN1, SAA2, SERPINA3, GM2A, HESX1, APPL1, SLC26A2, COL10A1, KRT6B,
ERCC3, STIL, ABCA4, CST3, STUB1, SLC45A2, ASPM, HARS1, CFHR1, CHRNA4, RTEL1, COG5, STXBP1, FGF23, TYROBP, GDF1, CRLF1, TTR, POLR1C, USH1C, TRIM50, AUH, KRT86, CFHR3, F2,
MPV17, TGFBI, RECQL4, HPSE2, UBE3B, GSN, SUCLA2, CERS3, SMARCAD1, MYO5A, ADNP, ALG12, DCX, NEK8, TPM3, CALR, TLR3, NAT10, TBC1D24, STN1, FGFR1, GJB6, SLC26A4, MICAL1, SLC24A1,
GLIS2, PRKCG, NF2, MASP1, CLCNKB, HSD17B4, IQCB1, RAB27A, BBS7, KLF11, BBS12, MCCC1, USH1G, TNFRSF13C, ABCB7, MICA, FGF14, DEPDC5, GALNT3, LZTR1, SAMHD1, SPRED1, FOXH1, FGA, LEFTY2,
SPR, HPS3, XRCC1, FRAS1, F5, GTF2IRD2, VPS41, KRT6C, ARMS2, LRBA, MFSD8, TTC21B, DPY19L2, TERT, SMARCE1, PEX11B, CHEK2, EIF2B2, SMAD2, FOXP2, GBE1, DVL3, SLC24A5, ERCC8, ATM,
HARS2, ROR2, TMEM270, FOLR1, TGFBR2, LIMK1, BBS5, DCDC2, SNX14, ATXN2, CLN8, KRT16, XPA, DAG1, SALL4, MUC5B, EFTUD2, TREX1, RFC2, F13A1, NKX2-5, FGG, TBP, ATXN1, FOXC1,
SDC2, TBX5, DNAI1, F11, CYP4F2, NGLY1, CUL7, FKBP6, OBSL1, TP53, TRPV4, PRKCD, TTN, LRP2, BUD23, COLEC11, TUBB2B, PNP, EDN3, CCN6, ATP2C1, DNAJC19, PKLR, EGR2, SDC3,
TGFB1, USB1, ANO5, DSP, TOLLIP, MAP2K1, DNMT3A, KNG1, ALOX12B, PLG, PANK2, DOLK, IFT74, HLA-DRB1, NPRL3, CSF1R, TNFRSF13B, PEX13, ACAD9, TH, COL11A2, CACNA1G, NOP56
